GO term: myelin maintenance
Species: Macaca mulatta
Database: Gene Ontology annotations
Description: The process of preserving the structure and function of mature myelin. This includes maintaining the compact structure of myelin necessary for its electrical insulating characteristics as well as the structure of non-compact regions such as Schmidt-Lantermann clefts and paranodal loops. This does not include processes responsible for maintaining the nodes of Ranvier, which are not part of the myelin sheath.
Identifier: GO:0043217
Synonyms: myelin sheath maintenance
Parent terms: is a plasma membrane organization; part of myelination
Child terms with annotated genes: central nervous system myelin maintenance (3); peripheral nervous system myelin maintenance (5)
Aspect: biological process
Evidence codes: IEA electronic annotation

Genes annotated directly: involved in, IEA (4):
ABCD1 ABCD2 CNP DEGS1

Further genes annotated to more specific terms (8):
FA2H SOD1 NDRG1 PRX PLEC MYRF CLU PALS1
